Organism: Homo sapiens
Source: Harmonizome dataset GO Biological Process Annotations 2015
Set type: biological process

Genes (28):
GRIN1 NTF4 ADCY8 SGK1 DRD2 BTBD9 ADCY1 TAC1 SRF PJA2 SLC17A7 LRRN4 CTNS PRKCZ CAMK4 SHANK1 TACR1 GRIA1 CRH CPEB3 NTRK2 RELN CALB1 CHST10 RGS14
RPS6KB1 MECP2 RASGRF1

Gene list: long-term memory
The memory process that deals with the storage, retrieval and modification of information a long time (typically weeks, months or years) after receiving that information. This type of memory is typically dependent on gene transcription regulated by second messenger activation. (Gene Ontology, GO_0007616)
Link: http://amigo.geneontology.org/amigo/term/GO:0007616
